DNA biosynthetic process
Candidozyma auris, Gene Ontology annotations

The biosynthetic process resulting in the formation of DNA.

Identifier: GO:0071897
Synonyms: DNA anabolism; DNA biosynthesis; DNA formation; DNA synthesis
Parent terms: is a DNA metabolic process; is a nucleic acid biosynthetic process
Child terms with annotated genes: DNA synthesis involved in DNA repair (2); RNA-templated DNA biosynthetic process (3); DNA synthesis involved in DNA replication (2)
Aspect: biological process
Evidence codes: IEA electronic annotation

Genes annotated directly (2):
- B9J08_000904: acts upstream of or within, IEA
- B9J08_002845: acts upstream of or within, IEA

Further genes annotated to more specific terms (7):
B9J08_001825, B9J08_005241, B9J08_004301, B9J08_001960, CJI97_002136, CJI97_002753, CJI97_004015
